regulation of production of miRNAs involved in gene silencing by miRNA
Homo sapiens, miEAA, miRPathDB GO Biological process mature

microRNAs (11):
hsa-miR-125a-5p hsa-miR-125b-5p hsa-miR-145-5p hsa-miR-18a-5p hsa-miR-200a-3p hsa-miR-29b-3p hsa-miR-30c-5p hsa-miR-34a-3p hsa-miR-374c-3p hsa-miR-574-3p hsa-miR-9-5p
